Organism: Homo sapiens
Source: DisGeNET, curated associations
Class: Disease or Syndrome

Associated genes (10):
- ADORA1 (adenosine A1 receptor): score 0.30; CTD; 1 papers
- BAD (BCL2 associated agonist of cell death): score 0.30; CTD; 1 papers
- C3 (complement C3): score 0.30; CTD; 1 papers
- CASP9 (caspase 9): score 0.30; CTD; 1 papers
- ILK (integrin linked kinase): score 0.30; CTD; 1 papers
- SOD1 (superoxide dismutase 1): score 0.30; CTD; 4 papers
- SOD2 (superoxide dismutase 2): score 0.30; CTD; 1 papers
- HTRA2 (HtrA serine peptidase 2): score 0.30; CTD; 1 papers
- CYCS (cytochrome c, somatic): score 0.30; CTD; 1 papers
- NDRG2 (NDRG family member 2): score 0.30; CTD; 1 papers

Disease: Brain Stem Ischemia, Transient
UMLS: C0751022
